Relations of Homo sapiens GABARAPL2 in curated interaction databases, through Pathway Commons

GABARAPL2 interacts with AAK1 (IntAct) [PMID 20562859]; AAMP (IntAct/BioGRID) [PMID 20562859, 21900206]; ACAT1 (IntAct) [PMID 20562859]; ACTA2 (IntAct) [PMID 20562859]; ACTB (IntAct) [PMID 20562859]; ACTBL2 (IntAct) [PMID 20562859]; AGL (IntAct) [PMID 20562859]; AGO1 (IntAct) [PMID 20562859]; AGO2 (IntAct) [PMID 20562859]; AGTRAP (IntAct/BioGRID) [PMID 25416956]; AHCY (BioGRID) [PMID 29149599]; AHNAK2 (IntAct/BioGRID) [PMID 25416956]; AHSA1 (IntAct) [PMID 20562859]; AK2 (BioGRID) [PMID 31536960]; AK3 (BioGRID) [PMID 31536960]; AK4 (BioGRID) [PMID 31536960]; ALB (IntAct) [PMID 20562859]; ALDH3A2 (IntAct) [PMID 20562859]; ALYREF (IntAct) [PMID 20562859]; AMBRA1 (BioGRID) [PMID 30217973]; ANK2 (IntAct/BioGRID) [PMID 20562859, 29867141]; ANKFY1 (IntAct) [PMID 20562859]; ANXA2 (IntAct) [PMID 17353931]; APP (BioGRID) [PMID 21832049]; APPL1 (IntAct) [PMID 37219487].
GABARAPL2 interacts with ARFGAP1 (IntAct/BioGRID) [PMID 25416956, 32296183]; ARG1 (IntAct) [PMID 20562859]; ATG10 (IntAct) [PMID 20562859]; ATG101 (IntAct) [PMID 20562859]; ATG13 (IntAct/BioGRID) [PMID 20562859, 21900206, 23043107, 28253953]; ATG16L1 (IntAct) [PMID 20562859]; ATG2A (IntAct) [PMID 20562859]; ATG3 (IntAct/BioGRID) [PMID 16303767, 17353931, 20562859, 33961781, 35271311]; ATG4A (BioGRID/HPRD) [PMID 12473658]; ATG4B (IntAct/BioGRID/HPRD) [PMID 16169070, 17353931, 19549685, 20562859, 21900206, 28287329 and 2 more]; ATG4C (IntAct) [PMID 37219487]; ATG4D (BioGRID) [PMID 19549685]; ATG5 (IntAct) [PMID 20562859]; ATG7 (IntAct/BioGRID/HPRD) [PMID 11096062, 11890701, 16303767, 20562859]; ATP5F1A (IntAct) [PMID 20562859]; ATP5F1B (IntAct) [PMID 20562859]; ATP6V0D1 (BioGRID) [PMID 29149599]; ATP6V1G2 (IntAct) [PMID 20562859]; AZGP1 (IntAct) [PMID 20562859]; AZI2 (IntAct) [PMID 37219487]; BCL2L13 (IntAct/BioGRID/HPRD) [PMID 16189514, 25416956]; BCL2L2 (IntAct) [PMID 20562859]; BCL2L2-PABPN1 (IntAct) [PMID 20562859]; BICC1 (IntAct) [PMID 37219487]; BLMH (IntAct) [PMID 20562859].
GABARAPL2 interacts with BNIP3L (IntAct/BioGRID) [PMID 20010802, 32296183]; BSDC1 (IntAct/BioGRID) [PMID 32296183]; C18orf32 (IntAct) [PMID 20562859]; C1QBP (IntAct) [PMID 20562859]; CAD (IntAct) [PMID 20562859]; CALCOCO1 (IntAct/BioGRID) [PMID 25416956, 31971854]; CALCOCO2 (IntAct/BioGRID/HPRD) [PMID 16189514, 25416956, 25771791, 32296183, 32296703, 33545068]; CALR (IntAct) [PMID 20562859]; CANX (IntAct) [PMID 20562859]; CAPZB (IntAct) [PMID 20562859]; CARM1 (IntAct) [PMID 20562859]; CARS2 (IntAct) [PMID 37219487]; CBR1 (IntAct) [PMID 17353931]; CCPG1 (BioGRID) [PMID 31006538]; CCT2 (IntAct/BioGRID) [PMID 20562859, 35366418]; CCT3 (IntAct) [PMID 20562859]; CCT6A (IntAct/BioGRID) [PMID 20562859, 35366418]; CCT7 (IntAct) [PMID 20562859]; CDC37 (IntAct) [PMID 37219487]; CDC5L (IntAct) [PMID 20562859]; CDSN (IntAct) [PMID 20562859]; CHTOP (IntAct) [PMID 20562859]; CKAP4 (IntAct) [PMID 20562859]; CKB (IntAct) [PMID 20562859]; CLINT1 (IntAct) [PMID 20562859].
GABARAPL2 interacts with CLN8 (BioGRID) [PMID 23142642]; CLTC (IntAct) [PMID 20562859]; CLTCL1 (IntAct) [PMID 20562859]; CPNE1 (BioGRID) [PMID 35831314]; CPSF6 (IntAct) [PMID 20562859]; CSTA (IntAct) [PMID 20562859]; CTPS1 (IntAct/BioGRID) [PMID 20562859, 29149599]; CTSA (IntAct) [PMID 20562859]; CUL3 (IntAct/BioGRID) [PMID 20562859, 25684205]; DAP3 (IntAct) [PMID 20562859]; DAZAP1 (IntAct) [PMID 20562859]; DDX1 (IntAct) [PMID 20562859]; DDX17 (IntAct) [PMID 20562859]; DDX21 (IntAct) [PMID 20562859]; DDX24 (IntAct) [PMID 20562859]; DDX3X (IntAct) [PMID 20562859]; DDX5 (IntAct) [PMID 20562859]; DHX15 (IntAct) [PMID 20562859]; DHX30 (IntAct) [PMID 20562859]; DHX36 (IntAct) [PMID 20562859]; DHX9 (IntAct) [PMID 20562859]; DLGAP4 (IntAct) [PMID 37219487]; DLST (IntAct) [PMID 20562859]; DNAAF4 (IntAct) [PMID 20562859]; DNAH7 (IntAct) [PMID 17353931].
GABARAPL2 interacts with DNAJA1 (IntAct) [PMID 20562859]; DNAJC10 (IntAct) [PMID 20562859]; DOK1 (IntAct) [PMID 20562859]; DOK7 (IntAct) [PMID 20562859]; DPF2 (IntAct) [PMID 20562859]; DSG1 (IntAct) [PMID 20562859]; DSG4 (IntAct) [PMID 20562859]; DSP (IntAct) [PMID 20562859]; DUT (IntAct) [PMID 20562859]; DYNC1H1 (IntAct) [PMID 17353931]; DYNC1LI1 (IntAct) [PMID 20562859]; DYNLL1 (IntAct/BioGRID) [PMID 32296183]; DYNLL2 (IntAct/BioGRID) [PMID 32296183]; EBNA1BP2 (IntAct) [PMID 20562859]; ECHS1 (IntAct) [PMID 17353931]; EEF1A1 (IntAct) [PMID 20562859]; EEF1A2 (IntAct) [PMID 20562859]; EEF1B2 (IntAct) [PMID 20562859]; EEF1G (IntAct) [PMID 20562859]; EEF2 (IntAct) [PMID 20562859]; EFTUD2 (IntAct) [PMID 20562859]; EGFR (IntAct/BioGRID) [PMID 20029029, 31980649]; EIF2AK2 (IntAct) [PMID 20562859]; EIF4A1 (IntAct) [PMID 20562859]; EIF4G1 (IntAct/BioGRID) [PMID 17353931].
GABARAPL2 interacts with ELAVL1 (IntAct/BioGRID) [PMID 19322201, 20562859]; ENO1 (IntAct) [PMID 20562859]; ENO2 (IntAct) [PMID 20562859]; EPPK1 (IntAct) [PMID 17353931]; EPRS1 (IntAct) [PMID 20562859]; ERBB2 (IntAct/BioGRID) [PMID 31980649]; ERBB3 (IntAct/BioGRID) [PMID 31980649]; ERBB4 (IntAct/BioGRID) [PMID 31980649]; EWSR1 (IntAct) [PMID 20562859]; EXOSC3 (IntAct) [PMID 20562859]; EZR (IntAct/BioGRID) [PMID 17353931]; FAM98A (IntAct) [PMID 20562859]; FANCC (BioGRID) [PMID 27133164]; FAU (IntAct) [PMID 20562859]; FFAR1 (BioGRID) [PMID 33961781]; FLG2 (IntAct) [PMID 20562859]; FNBP1 (IntAct) [PMID 20562859]; FNIP1 (IntAct) [PMID 20562859]; FTO (IntAct) [PMID 20562859]; FTSJ3 (IntAct) [PMID 20562859]; FUNDC1 (IntAct/BioGRID) [PMID 25416956, 31515488]; FUS (IntAct) [PMID 20562859]; FXN (BioGRID) [PMID 31536960]; FYCO1 (IntAct) [PMID 20562859]; G3BP1 (IntAct) [PMID 20562859].
GABARAPL2 interacts with G3BP2 (IntAct) [PMID 20562859]; GABARAP (IntAct/BioGRID) [PMID 20562859]; GABARAPL1 (IntAct/BioGRID) [PMID 20562859]; GAPDH (IntAct) [PMID 20562859]; GARS1 (IntAct) [PMID 20562859]; GFAP (IntAct) [PMID 20562859]; GIMAP6 (BioGRID) [PMID 25416956, 32296183]; GIMAP8 (BioGRID) [PMID 31536960]; GLRX5 (BioGRID) [PMID 31536960]; GM2A (IntAct) [PMID 20562859]; GOSR1 (HPRD) [PMID 10747018]; GPC6 (IntAct) [PMID 20562859]; GPI (IntAct) [PMID 20562859]; GPR37 (BioGRID) [PMID 29496607]; GRWD1 (IntAct) [PMID 20562859]; GSPT1 (IntAct) [PMID 17353931]; GSTP1 (IntAct) [PMID 20562859]; GTF3C3 (IntAct) [PMID 20562859]; GTPBP4 (IntAct) [PMID 20562859]; GUCY2F (IntAct) [PMID 20562859]; GUK1 (BioGRID) [PMID 31536960]; GYS1 (IntAct) [PMID 20562859]; H1-10 (IntAct) [PMID 20562859]; H1-2 (IntAct) [PMID 20562859]; H2AC4 (IntAct) [PMID 20562859].
GABARAPL2 interacts with H2AC8 (IntAct) [PMID 20562859]; H2BC13 (IntAct) [PMID 20562859]; H2BC21 (IntAct) [PMID 20562859]; H4C1 (IntAct) [PMID 20562859]; H4C11 (IntAct) [PMID 20562859]; H4C12 (IntAct) [PMID 20562859]; H4C13 (IntAct) [PMID 20562859]; H4C14 (IntAct) [PMID 20562859]; H4C15 (IntAct) [PMID 20562859]; H4C16 (IntAct) [PMID 20562859]; H4C2 (IntAct) [PMID 20562859]; H4C3 (IntAct) [PMID 20562859]; H4C4 (IntAct) [PMID 20562859]; H4C5 (IntAct) [PMID 20562859]; H4C6 (IntAct) [PMID 20562859]; H4C8 (IntAct) [PMID 20562859]; H4C9 (IntAct) [PMID 20562859]; HACD3 (IntAct/BioGRID) [PMID 20562859]; HADHA (IntAct/BioGRID) [PMID 20562859]; HADHB (IntAct/BioGRID) [PMID 20562859]; HAP1 (IntAct/BioGRID) [PMID 32296183]; HBG1 (IntAct/BioGRID) [PMID 17353931]; HNRNPA0 (IntAct) [PMID 20562859]; HNRNPA1 (IntAct) [PMID 20562859]; HNRNPA2B1 (IntAct) [PMID 20562859].
GABARAPL2 interacts with HNRNPA3 (IntAct) [PMID 20562859]; HNRNPAB (IntAct) [PMID 20562859]; HNRNPC (IntAct) [PMID 20562859]; HNRNPD (IntAct/BioGRID) [PMID 20562859, 35831314]; HNRNPDL (IntAct) [PMID 20562859]; HNRNPF (IntAct) [PMID 20562859]; HNRNPH1 (IntAct) [PMID 20562859]; HNRNPH2 (IntAct) [PMID 20562859]; HNRNPH3 (IntAct) [PMID 20562859]; HNRNPK (IntAct) [PMID 20562859]; HNRNPL (IntAct) [PMID 20562859]; HNRNPM (IntAct) [PMID 20562859]; HNRNPR (IntAct) [PMID 20562859]; HNRNPU (IntAct) [PMID 20562859]; HNRNPUL1 (IntAct) [PMID 20562859]; HPRT1 (IntAct) [PMID 17353931]; HSD17B10 (IntAct) [PMID 20562859]; HSP90AA1 (IntAct/BioGRID) [PMID 20562859, 29149599]; HSP90AA2P (IntAct) [PMID 20562859]; HSP90AB1 (IntAct/BioGRID) [PMID 20562859, 22120110, 29149599]; HSP90B1 (IntAct) [PMID 20562859]; HSPA1A (IntAct) [PMID 20562859]; HSPA1B (IntAct) [PMID 20562859]; HSPA1L (IntAct) [PMID 20562859]; HSPA4 (IntAct) [PMID 20562859].
GABARAPL2 interacts with HSPA4L (IntAct) [PMID 20562859]; HSPA5 (IntAct) [PMID 20562859]; HSPA6 (IntAct) [PMID 20562859]; HSPA7 (IntAct) [PMID 20562859]; HSPA8 (IntAct) [PMID 20562859]; HSPA9 (IntAct) [PMID 20562859]; HSPB1 (IntAct) [PMID 20562859]; HSPD1 (IntAct) [PMID 20562859]; HSPE1 (IntAct) [PMID 20562859]; HSPH1 (IntAct) [PMID 20562859]; HYOU1 (IntAct) [PMID 20562859]; HYPK (BioGRID) [PMID 34836490]; IGF2BP1 (IntAct) [PMID 20562859]; IGF2BP3 (IntAct) [PMID 20562859]; ILF2 (IntAct) [PMID 20562859]; ILF3 (IntAct) [PMID 20562859]; IMPDH2 (IntAct) [PMID 20562859]; INSYN1 (IntAct/BioGRID) [PMID 32296183]; IPO5 (IntAct/BioGRID) [PMID 20562859, 33961781]; IRGQ (IntAct/BioGRID) [PMID 17353931, 20562859]; ISCA2 (BioGRID) [PMID 31536960]; ITGB3 (IntAct) [PMID 33436498]; JUN (IntAct) [PMID 25609649]; JUP (IntAct) [PMID 20562859]; KARS1 (IntAct) [PMID 20562859].
GABARAPL2 interacts with KASH5 (IntAct/BioGRID) [PMID 25416956]; KBTBD6 (IntAct/BioGRID) [PMID 20562859, 25684205]; KBTBD7 (IntAct/BioGRID) [PMID 20562859, 21900206, 25684205]; KEAP1 (IntAct/BioGRID) [PMID 20562859]; KHSRP (IntAct) [PMID 17353931, 20562859]; KIAA1958 (IntAct/BioGRID) [PMID 25416956, 31515488, 32296183]; KIF16B (IntAct/BioGRID) [PMID 32296183]; KLHL5 (IntAct/BioGRID) [PMID 21900206]; KPNA6 (IntAct) [PMID 17353931]; KRT1 (IntAct) [PMID 20562859]; KRT10 (IntAct) [PMID 20562859]; KRT13 (IntAct) [PMID 20562859]; KRT14 (IntAct) [PMID 20562859]; KRT16 (IntAct) [PMID 20562859]; KRT2 (IntAct) [PMID 20562859]; KRT24 (IntAct) [PMID 20562859]; KRT3 (IntAct) [PMID 20562859]; KRT31 (IntAct) [PMID 20562859]; KRT33B (IntAct) [PMID 20562859]; KRT35 (IntAct) [PMID 20562859]; KRT5 (IntAct) [PMID 20562859]; KRT6A (IntAct) [PMID 20562859]; KRT6B (IntAct) [PMID 20562859]; KRT6C (IntAct) [PMID 20562859]; KRT71 (IntAct) [PMID 20562859].
GABARAPL2 interacts with KRT75 (IntAct) [PMID 20562859]; KRT76 (IntAct) [PMID 20562859]; KRT77 (IntAct) [PMID 20562859]; KRT78 (IntAct) [PMID 20562859]; KRT80 (IntAct) [PMID 20562859]; KRT82 (IntAct) [PMID 20562859]; KRT85 (IntAct) [PMID 20562859]; KRT9 (IntAct) [PMID 20562859]; KRTAP10-7 (IntAct/BioGRID) [PMID 25416956, 32296183]; KRTAP10-9 (IntAct/BioGRID) [PMID 25416956]; KYAT3 (IntAct) [PMID 20562859]; LANCL1 (IntAct) [PMID 20562859]; LARP1 (IntAct) [PMID 20562859]; LGALS3BP (IntAct) [PMID 20562859]; LIN7A (IntAct) [PMID 20562859]; LLGL1 (IntAct) [PMID 20562859]; LRPPRC (IntAct/BioGRID) [PMID 17353931]; LRRC15 (IntAct) [PMID 20562859]; LRSAM1 (IntAct/HPRD) [PMID 16169070]; LUC7L2 (IntAct) [PMID 20562859]; LYAR (IntAct) [PMID 20562859]; LZTR1 (IntAct/BioGRID) [PMID 32296183]; MAP1B (IntAct) [PMID 20562859]; MAP1LC3A (IntAct) [PMID 20562859]; MAP1LC3B (IntAct/BioGRID) [PMID 19250911, 20562859, 24582747, 33545068].
GABARAPL2 interacts with MAP1LC3C (IntAct/BioGRID) [PMID 20562859]; MAP4K2 (BioGRID) [PMID 32640226]; MAPT (IntAct) [PMID 35063084]; MARS1 (IntAct) [PMID 20562859]; MATR3 (IntAct) [PMID 20562859]; MCCC2 (IntAct) [PMID 20562859]; MCM7 (IntAct) [PMID 17353931]; MCPH1 (BioGRID) [PMID 29150431]; MDH2 (IntAct) [PMID 20562859]; MEFV (BioGRID) [PMID 26347139]; MIF (IntAct) [PMID 20562859]; MLX (IntAct/BioGRID/HPRD) [PMID 16189514, 25416956, 31515488, 32296183]; MOV10 (IntAct) [PMID 20562859]; MPP2 (IntAct) [PMID 20562859]; MRPL49 (IntAct) [PMID 37219487]; MSRB3 (BioGRID) [PMID 31536960]; MTPN (IntAct) [PMID 20562859]; MYBBP1A (IntAct) [PMID 20562859]; MYBPC1 (IntAct) [PMID 37219487]; NAP1L1 (IntAct) [PMID 20562859]; NAP1L4 (IntAct) [PMID 20562859]; NASP (IntAct) [PMID 17353931]; NBR1 (IntAct/BioGRID) [PMID 19250911, 20562859, 33545068]; NCBP1 (IntAct) [PMID 20562859]; NCL (IntAct) [PMID 20562859].
GABARAPL2 interacts with NCOA7 (IntAct) [PMID 20562859]; NCOR1 (IntAct) [PMID 37219487]; NEDD4 (IntAct/BioGRID) [PMID 20562859, 29251248, 32296183]; NEK9 (IntAct/BioGRID) [PMID 17353931, 20562859]; NFKB1 (IntAct) [PMID 20562859]; NIPSNAP1 (IntAct/BioGRID) [PMID 17353931, 20562859]; NIPSNAP2 (IntAct/BioGRID) [PMID 17353931, 20562859]; NOC3L (IntAct) [PMID 20562859]; NOM1 (IntAct) [PMID 20562859]; NOP2 (IntAct) [PMID 20562859]; NPC1 (BioGRID) [PMID 33144569]; NPM1 (IntAct) [PMID 20562859]; NPSR1 (IntAct/BioGRID) [PMID 28298427]; NSF (HPRD) [PMID 10747018]; NSMAF (IntAct) [PMID 20562859]; NUDT1 (IntAct) [PMID 20562859]; NUDT15 (IntAct/BioGRID) [PMID 32296183]; NUDT19 (BioGRID) [PMID 31536960]; NUDT21 (IntAct) [PMID 20562859]; NUP210 (IntAct) [PMID 20562859]; NUP88 (IntAct) [PMID 20562859]; OPTN (IntAct/BioGRID) [PMID 21617041, 31723608, 37219487]; OSBPL3 (IntAct/BioGRID) [PMID 32296183]; OSBPL7 (BioGRID) [PMID 21669198]; P4HB (IntAct) [PMID 17353931, 20562859].
GABARAPL2 interacts with PABPC1 (IntAct) [PMID 20562859]; PABPC4 (IntAct) [PMID 20562859]; PABPN1 (IntAct) [PMID 20562859]; PACS1 (IntAct) [PMID 20562859]; PAICS (IntAct/BioGRID) [PMID 20562859, 29149599]; PAIP2 (IntAct) [PMID 20562859]; PCM1 (IntAct/DIP) [PMID 24089205, 28712572]; PCMT1 (IntAct) [PMID 17353931, 20562859]; PDCD6 (IntAct) [PMID 20562859]; PDCD6IP (IntAct) [PMID 20562859]; PDIA3 (IntAct) [PMID 20562859]; PDIA6 (IntAct) [PMID 20562859]; PDXK (IntAct) [PMID 20562859]; PEBP1 (IntAct) [PMID 20562859]; PFKP (IntAct) [PMID 17353931]; PFN1 (IntAct) [PMID 20562859]; PFN2 (IntAct) [PMID 20562859]; PHB1 (IntAct) [PMID 20562859]; PHB2 (IntAct) [PMID 20562859]; PHGDH (IntAct) [PMID 20562859]; PKM (IntAct) [PMID 20562859]; PKP1 (IntAct) [PMID 20562859]; PLEKHH3 (IntAct) [PMID 37219487]; PLOD1 (IntAct) [PMID 20562859]; PLOD3 (IntAct) [PMID 20562859].
GABARAPL2 interacts with PLRG1 (IntAct) [PMID 20562859]; PMVK (HPRD) [PMID 16303767]; POLD1 (IntAct) [PMID 17353931]; POLR2E (IntAct) [PMID 20562859]; PPIA (IntAct) [PMID 20562859]; PPP1CC (IntAct) [PMID 20562859]; PPP2R1A (IntAct) [PMID 20562859]; PPP2R2B (IntAct) [PMID 17353931]; PPP3CB (IntAct) [PMID 20562859]; PRDX1 (IntAct/BioGRID) [PMID 20562859, 29149599]; PRDX2 (IntAct) [PMID 20562859]; PRDX3 (IntAct) [PMID 20562859]; PRDX4 (IntAct) [PMID 20562859]; PRDX5 (BioGRID) [PMID 31536960]; PRDX6 (IntAct) [PMID 20562859]; PRKAR1A (IntAct) [PMID 20562859]; PRKCI (IntAct/BioGRID) [PMID 20562859]; PRKCSH (IntAct) [PMID 17353931]; PRKDC (IntAct) [PMID 20562859]; PRMT1 (IntAct) [PMID 20562859]; PRPF19 (IntAct) [PMID 20562859]; PRPF38B (IntAct) [PMID 20562859]; PRPF6 (IntAct) [PMID 20562859]; PRPH (IntAct) [PMID 20562859]; PSAP (BioGRID) [PMID 31536960].
GABARAPL2 interacts with PSMA1 (IntAct) [PMID 17353931]; PSMA7 (IntAct) [PMID 17353931]; PSMD1 (IntAct) [PMID 17353931]; PSPC1 (IntAct) [PMID 20562859]; PTBP1 (IntAct) [PMID 20562859]; PTPRA (IntAct/BioGRID) [PMID 21900206]; PUF60 (IntAct) [PMID 20562859]; PURA (IntAct) [PMID 20562859]; PWP1 (IntAct) [PMID 20562859]; PYGL (IntAct) [PMID 20562859]; RAB11FIP5 (IntAct/BioGRID) [PMID 20562859, 31536960]; RAB7A (IntAct) [PMID 17353931]; RABGAP1 (IntAct) [PMID 20562859]; RAE1 (IntAct) [PMID 20562859]; RANBP2 (IntAct) [PMID 20562859]; RANBP6 (IntAct) [PMID 20562859]; RANGAP1 (IntAct) [PMID 17353931]; RAP1A (BioGRID) [PMID 12581858]; RAP2A (BioGRID) [PMID 12581858]; RASSF1 (IntAct) [PMID 20562859]; RASSF5 (IntAct) [PMID 20562859]; RB1CC1 (BioGRID) [PMID 28253953]; RBBP4 (IntAct) [PMID 20562859]; RBM28 (IntAct) [PMID 20562859]; RBM34 (IntAct) [PMID 20562859].
GABARAPL2 interacts with RBM39 (IntAct) [PMID 20562859]; RBM4B (IntAct) [PMID 20562859]; RBMXL2 (IntAct) [PMID 20562859]; RCBTB1 (IntAct) [PMID 20562859]; RCN2 (IntAct/BioGRID) [PMID 20562859, 21900206, 32296183]; RESF1 (IntAct) [PMID 37219487]; RETREG1 (IntAct/DIP/BioGRID) [PMID 26040720, 32296183]; RETREG3 (IntAct/BioGRID) [PMID 32296183]; RFC1 (IntAct) [PMID 20562859]; RFC2 (IntAct) [PMID 20562859]; RFC4 (IntAct) [PMID 20562859]; RNF123 (IntAct) [PMID 20562859]; RO60 (IntAct) [PMID 20562859]; RPL10 (IntAct) [PMID 20562859]; RPL10A (IntAct) [PMID 20562859]; RPL10L (IntAct) [PMID 20562859]; RPL11 (IntAct) [PMID 20562859]; RPL12 (IntAct) [PMID 20562859]; RPL13 (IntAct) [PMID 20562859]; RPL13A (IntAct) [PMID 20562859]; RPL14 (IntAct) [PMID 20562859]; RPL15 (IntAct) [PMID 20562859]; RPL18 (IntAct) [PMID 20562859]; RPL19 (IntAct) [PMID 20562859]; RPL21 (IntAct) [PMID 20562859].
GABARAPL2 interacts with RPL22 (IntAct) [PMID 17353931, 20562859]; RPL23 (IntAct) [PMID 20562859]; RPL23A (IntAct) [PMID 20562859]; RPL24 (IntAct) [PMID 20562859]; RPL27 (IntAct) [PMID 20562859]; RPL28 (IntAct) [PMID 20562859]; RPL3 (IntAct) [PMID 20562859]; RPL30 (IntAct) [PMID 20562859]; RPL31 (IntAct) [PMID 20562859]; RPL34 (IntAct) [PMID 20562859]; RPL35A (IntAct) [PMID 20562859]; RPL36 (IntAct) [PMID 17353931, 20562859]; RPL4 (IntAct) [PMID 20562859]; RPL5 (IntAct) [PMID 20562859]; RPL6 (IntAct) [PMID 20562859]; RPL7 (IntAct) [PMID 20562859]; RPL7A (IntAct) [PMID 20562859]; RPL8 (IntAct) [PMID 20562859]; RPL9 (IntAct) [PMID 20562859]; RPL9P7 (IntAct) [PMID 20562859]; RPL9P8 (IntAct) [PMID 20562859]; RPLP0 (IntAct) [PMID 20562859]; RPLP1 (IntAct) [PMID 20562859]; RPLP2 (IntAct) [PMID 20562859]; RPN1 (IntAct) [PMID 17353931].
GABARAPL2 interacts with RPS10 (IntAct) [PMID 20562859]; RPS11 (IntAct) [PMID 20562859]; RPS13 (IntAct) [PMID 20562859]; RPS15A (IntAct) [PMID 20562859]; RPS16 (IntAct) [PMID 20562859]; RPS17 (IntAct) [PMID 20562859]; RPS18 (IntAct) [PMID 20562859]; RPS19 (IntAct) [PMID 20562859]; RPS2 (IntAct/BioGRID) [PMID 20562859, 21900206]; RPS20 (IntAct) [PMID 20562859]; RPS23 (IntAct) [PMID 20562859]; RPS24 (IntAct) [PMID 20562859]; RPS25 (IntAct) [PMID 20562859]; RPS27A (IntAct) [PMID 20562859]; RPS3 (IntAct) [PMID 20562859]; RPS4X (IntAct) [PMID 20562859]; RPS5 (IntAct) [PMID 20562859]; RPS6 (IntAct) [PMID 20562859]; RPS7 (IntAct) [PMID 20562859]; RPS8 (IntAct) [PMID 20562859]; RPS9 (IntAct) [PMID 20562859]; RPTN (IntAct) [PMID 20562859]; RRP1 (IntAct) [PMID 20562859]; RSL1D1 (IntAct) [PMID 20562859]; RTCB (IntAct) [PMID 20562859].
GABARAPL2 interacts with RTRAF (IntAct) [PMID 20562859]; S100A9 (IntAct) [PMID 20562859]; SAFB2 (IntAct) [PMID 20562859]; SAP18 (IntAct) [PMID 20562859]; SCYL3 (IntAct/BioGRID) [PMID 32296183]; SDHA (IntAct) [PMID 20562859]; SEC23A (IntAct) [PMID 20562859]; SEC23B (IntAct) [PMID 20562859]; SEC24C (IntAct) [PMID 20562859]; SEC62 (BioGRID) [PMID 31006538]; SEPTIN3 (IntAct/BioGRID) [PMID 35932293]; SERBP1 (IntAct) [PMID 20562859]; SERPINB3 (IntAct) [PMID 20562859]; SERPINH1 (IntAct) [PMID 20562859]; SF3B4 (IntAct/HPRD) [PMID 16189514, 20562859]; SFPQ (IntAct) [PMID 20562859]; SGTA (BioGRID) [PMID 21988832]; SIK2 (IntAct/BioGRID) [PMID 25416956]; SLC25A3 (IntAct) [PMID 20562859]; SLC25A5 (IntAct) [PMID 20562859]; SMARCA4 (IntAct) [PMID 20562859]; SMARCB1 (IntAct) [PMID 20562859]; SMARCC1 (IntAct) [PMID 20562859]; SMARCC2 (IntAct) [PMID 20562859]; SMC1A (IntAct) [PMID 20562859].
GABARAPL2 interacts with SMO (IntAct/BioGRID) [PMID 28298427]; SNRNP200 (IntAct) [PMID 20562859]; SNRNP27 (IntAct) [PMID 20562859]; SNRNP70 (IntAct) [PMID 20562859]; SNRPA (IntAct) [PMID 20562859]; SNRPB (IntAct) [PMID 20562859]; SNRPC (IntAct) [PMID 20562859]; SNRPD1 (IntAct) [PMID 20562859]; SNRPD2 (IntAct) [PMID 20562859]; SNRPD3 (IntAct) [PMID 20562859]; SNRPE (IntAct) [PMID 20562859]; SNRPF (IntAct) [PMID 20562859]; SNRPG (IntAct) [PMID 20562859]; SPTAN1 (IntAct) [PMID 20562859]; SPTBN1 (IntAct) [PMID 20562859]; SQSTM1 (IntAct/DIP/BioGRID/HPRD) [PMID 16189514, 17353931, 19250911, 20562859, 21460636, 21516116 and 13 more]; SRSF1 (IntAct) [PMID 20562859]; SRSF10 (IntAct) [PMID 20562859]; SRSF11 (IntAct) [PMID 20562859]; SRSF2 (IntAct) [PMID 20562859]; SRSF3 (IntAct) [PMID 20562859]; SRSF4 (IntAct) [PMID 20562859]; SRSF5 (IntAct) [PMID 20562859]; SRSF7 (IntAct) [PMID 20562859]; SSB (IntAct) [PMID 20562859].
GABARAPL2 interacts with SSBP1 (IntAct) [PMID 20562859]; SSR4 (IntAct) [PMID 20562859]; ST13 (IntAct) [PMID 17353931]; STBD1 (IntAct/BioGRID) [PMID 20562859]; STIP1 (IntAct) [PMID 20562859]; STK3 (IntAct) [PMID 20562859]; STK4 (IntAct) [PMID 20562859]; STRAP (IntAct) [PMID 20562859]; STRBP (IntAct) [PMID 20562859]; SYNCRIP (IntAct) [PMID 20562859]; TAF15 (IntAct) [PMID 20562859]; TARDBP (IntAct) [PMID 20562859]; TAX1BP1 (IntAct/BioGRID) [PMID 26451915, 32296183, 33545068]; TBC1D15 (IntAct) [PMID 20562859]; TBC1D25 (IntAct/BioGRID) [PMID 21383079, 26902585, 28514442, 32296183, 33961781]; TBC1D2B (IntAct) [PMID 20562859]; TBC1D5 (IntAct/BioGRID) [PMID 16189514, 25416956, 31515488, 32296183]; TBC1D9 (BioGRID) [PMID 22354992]; TBC1D9B (IntAct/BioGRID) [PMID 22354992, 25416956, 31515488]; TBK1 (IntAct) [PMID 37219487]; TCP1 (IntAct) [PMID 20562859]; TECPR2 (IntAct) [PMID 20562859]; TEX264 (IntAct/BioGRID) [PMID 32296183]; TFG (IntAct) [PMID 20562859]; TGM1 (IntAct) [PMID 20562859].
GABARAPL2 interacts with TGM3 (IntAct) [PMID 20562859]; THOC6 (IntAct) [PMID 20562859]; TIA1 (IntAct) [PMID 20562859]; TIAL1 (IntAct) [PMID 20562859]; TKT (IntAct) [PMID 17353931]; TMC1 (IntAct) [PMID 20562859]; TMEM160 (IntAct/BioGRID) [PMID 20562859]; TNIP1 (IntAct/BioGRID) [PMID 25416956, 32296183]; TNRC6B (IntAct) [PMID 20562859]; TOP1 (IntAct) [PMID 20562859]; TP53 (BioGRID) [PMID 32807901]; TP53INP1 (IntAct/BioGRID) [PMID 22421968, 32296183]; TP53INP2 (IntAct/BioGRID) [PMID 20010805]; TRA2A (IntAct) [PMID 20562859]; TRAP1 (IntAct) [PMID 20562859]; TRIM21 (IntAct/BioGRID) [PMID 20562859, 26347139]; TRIM28 (IntAct) [PMID 20562859]; TRIM32 (BioGRID) [PMID 31685529]; TRIM45 (IntAct/BioGRID) [PMID 20562859, 32296183]; TRIM67 (BioGRID) [PMID 36215168]; TSR2 (IntAct/BioGRID) [PMID 20562859, 25416956, 32296183]; TTBK1 (BioGRID) [PMID 17353931, 33961781]; TTBK2 (IntAct) [PMID 20562859]; TUBA1C (IntAct) [PMID 20562859]; TUBA4A (IntAct) [PMID 20562859].
GABARAPL2 interacts with TUBB (IntAct) [PMID 20562859]; TUBB1 (IntAct) [PMID 20562859]; TUBB4B (IntAct) [PMID 20562859]; TUFM (IntAct) [PMID 20562859]; TUT4 (IntAct) [PMID 20562859]; TXN (IntAct/BioGRID) [PMID 20562859, 31536960]; TXN2 (BioGRID) [PMID 31536960]; TXNDC12 (BioGRID) [PMID 31536960]; U2AF1 (IntAct) [PMID 20562859]; U2AF2 (IntAct) [PMID 20562859]; UBA5 (IntAct/BioGRID/HPRD) [PMID 16189514, 20562859, 21900206, 25416956, 28514442, 32296183 and 1 more]; UBE2O (IntAct) [PMID 19549727]; UBE2R2 (IntAct) [PMID 20562859]; ULK1 (IntAct/BioGRID/HPRD) [PMID 11146101, 20562859, 23043107, 28253953]; ULK2 (IntAct/BioGRID) [PMID 20562859, 23043107]; UNC80 (IntAct) [PMID 20562859]; VAPA (BioGRID) [PMID 23142642]; VDAC1 (IntAct/BioGRID) [PMID 17353931]; VDR (BIND/BioGRID/HPRD) [PMID 15604093]; VIM (IntAct) [PMID 20562859]; VPS35 (IntAct) [PMID 17353931]; VSIG8 (IntAct) [PMID 20562859]; WBP2 (IntAct) [PMID 20562859]; WDFY3 (IntAct/BioGRID) [PMID 24668264]; WDR5 (IntAct) [PMID 20562859].
GABARAPL2 interacts with WDR62 (IntAct/BioGRID) [PMID 20562859]; WDR77 (IntAct) [PMID 20562859]; WWOX (BioGRID) [PMID 24550385]; XRCC5 (IntAct) [PMID 20562859]; XRCC6 (IntAct) [PMID 20562859]; XRN2 (IntAct) [PMID 20562859]; YAE1 (IntAct) [PMID 20562859]; YARS1 (IntAct) [PMID 17353931]; YBX1 (IntAct) [PMID 20562859]; YBX3 (IntAct) [PMID 20562859]; YWHAE (IntAct) [PMID 20562859]; YWHAZ (IntAct/BioGRID) [PMID 20562859, 21900206]; ZBTB2 (IntAct/BioGRID) [PMID 32296183]; ZNF638 (IntAct) [PMID 20562859]; ZNF774 (IntAct/BioGRID) [PMID 32296183].